# congenital stationary night blindness 1B

Organism: Rattus norvegicus
Source: Rat Genome Database disease ontology annotations
Evidence codes: ISO sequence orthology; ISS sequence or structural similarity

A congenital stationary night blindness characterized by autosomal recessive inheritance that has material basis in mutation in the GRM6 gene on chromosome 5q35.

Genes annotated directly (2):
- Gpr179 (G protein-coupled receptor 179): ISO from ClinVar PMID:25741868
- Grm6 (glutamate metabotropic receptor 6): ISO from OMIM; ISO from ClinVar PMID:15781871; ISS from MouseDO

Identifier: DOID:0110865
Synonyms: congenital stationary night blindness 1B autosomal recessive; congenital stationary night blindness, type 1B; CSNB1B
Parent terms: is a congenital stationary night blindness; is a autosomal recessive disease
